positive regulation of protein secretion (GO:0050714)
Mus musculus, miEAA, GO Annotations mature

microRNAs (1):
mmu-miR-199b-5p
